Organism: Homo sapiens
Source: Enrichr library Rare Diseases AutoRIF ARCHS4 Predictions
Set type: genes associated with a disease
Resource: https://amp.pharm.mssm.edu/geneshot/

Genes (200):
BEX1, TET1, PNISR, MORN4, AP4S1, DNAJC18, FZD3, RO60, KIDINS220, ZNF286A, TMSB15A, CCDC88A, STMN1, HUNK, CCDC30, ZNF793, SOX11, ZNF814, KALRN, LRRC49, KIF21A, DISP2, GRAMD4P3, NBEA, FBXL2,
MAP1B, MYT1L, CHD7, MLLT11, RPGRIP1L, FAXC, TUBA1A, AC025335.1, PAK5, ZBTB20, ZDHHC15, ZFHX4, ITSN1, PGM2L1, KIF3A, TP53BP1, ODF2L, CDKL5, ENAH, RP11-382A20.3, CDH2, EPHA4, ADAMTSL3, WDR17, FSD1L,
MAP2, CBX5, RUFY2, KIAA0408, ASB3, HDAC2, ANKRD36, FAM171B, SRGAP3, TUBB2B, FGF13, INTU, NCAM1, RUNX1T1, GRIA2, CRMP1, RNFT2, RFX3, MYEF2, PPFIA2, CEP97, KCNV1, CXADR, ARL17B, PGAP1,
ZNF286B, ST8SIA2, GPRASP3, PHIP, RP3-403A15.5, PYGO1, MRPL42, WNK3, LSAMP, HSBP1, PCDHA4, BTF3L4, ATCAY, NOVA1, SANBR, FUT9, FIGN, NRXN1, FAM227A, PTPRD, AKAP9, RBM25, RP11-307A17.2, ANKRD12, ZNF8,
RUFY3, TTC3, LINC02210, STMN2, LRCH2, KDM5B, BEX2, PTPRG, CSMD3, POU3F3, TUT4, PTBP2, ZNF347, RIMS2, RSF1, NKTR, DENND2A, STOX2, PFN2, MAGI2, FNBP1L, ZBTB8B, CSRNP3, RPAP2, ZNF677,
CPT1C, GSTA4, TCF4, ZNF462, ZNF382, PHACTR3, FSIP2, ABI2, MAGED4B, ZFP14, CSRP2, ZNF555, WSB1, DCX, SKIDA1, RIC3, ZNF292, XPR1, ZC2HC1A, RBFOX2, MAP6, SHISA9, TTLL7, MIPOL1, IFT81,
TCF23, CEP41, MAST1, ELAVL4, PNMA8A, SOX5, SOX4, MORF4L1, DCLK1, DPYSL5, NLGN3, FOXG1, ZNF397, ADNP, ANK2, MARCKS, FRRS1L, CDH8, ANKS1B, ZNF532, ZNF891, ZNF713, PDE6A, CTNNA2, CNTNAP2,
KMT2E, UBE2Q2P2, SUZ12P1, APC, PAAF1, CEP290, ZNF714, JAKMIP2, DPYSL2, PAK3, MPDZ, SHPRH, RCN2, DRAXIN, CCDC90B, MBD5, FTO, C17orf75, NREP, SLITRK5, ZNF738, EFR3B, ACVR2B, USP49, FXYD6

Gene list: Mental retardation gynecomastia obesity X-linked
